Organism: Mus musculus
Source: Rat Genome Database disease ontology annotations
Evidence codes: IAGP association of genotype and phenotype; IDA direct assay; IGI genetic interaction; IMP mutant phenotype; ISO sequence orthology

Genes annotated directly (63):
- Abcc9 (ATP-binding cassette, sub-family C member 9): ISO from ClinVar PMID:22608503
- Ache (acetylcholinesterase): ISO from CTD PMID:22906800
- Acta1 (actin alpha 1, skeletal muscle): ISO from ClinVar PMID:10508519
- Adgrg1 (adhesion G protein-coupled receptor G1): ISO from ClinVar PMID:15044805
- Adss1 (adenylosuccinate synthase 1): ISO from ClinVar PMID:25741868
- Atp7a (ATPase, copper transporting, alpha polypeptide): ISO from ClinVar PMID:14635105
- Bche (butyrylcholinesterase): ISO from CTD PMID:22906800
- Capn3 (calpain 3): ISO from ClinVar PMID:15733273 | susceptibility, ISO PMID:9150160
- Cav3 (caveolin 3): susceptibility, ISO PMID:9537420
- Ccdc174 (coiled-coil domain containing 174): ISO from ClinVar PMID:25741868
- Chkb (choline kinase beta): IAGP PMID:21750112; ISO PMID:21665002
- Col6a1 (collagen, type VI, alpha 1): ISO from CTD PMID:20716577
- Col6a2 (collagen, type VI, alpha 2): ISO from ClinVar PMID:17886299
- Col6a3 (collagen, type VI, alpha 3): susceptibility, ISO PMID:9536084
- Crppa (CDP-L-ribitol pyrophosphorylase A): ISO from ClinVar PMID:25741868
- Dag1 (dystroglycan 1): IGI PMID:11381262
- Dmd: ISO from ClinVar PMID:10465346; ISO from CTD PMID:10797403; ISO PMID:41502415
- Dync2i1 (dynein 2 intermediate chain 1): ISO from ClinVar PMID:25741868
- Dysf (dysferlin): ISO from ClinVar PMID:17994539; ISO PMID:9731526
- Fa2h (fatty acid 2-hydroxylase): ISO from ClinVar PMID:15337768
- Fbn1 (fibrillin 1): ISO from ClinVar PMID:25741868
- Fgf10 (fibroblast growth factor 10): ISO from ClinVar PMID:25741868
- Fkrp (fukutin related protein): IAGP from MouseDO; ISO PMID:11592034; ISO from CTD PMID:29571322
- Fktn (fukutin): ISO PMID:10852541; ISO from CTD PMID:16531417; ISO PMID:19179078; 3 more
- Fus (fused in sarcoma): ISO from ClinVar PMID:19251627
- Gaa (glucosidase, alpha, acid): ISO from ClinVar
- Gmppb (GDP-mannose pyrophosphorylase B): ISO from ClinVar PMID:23768512
- Hdac4 (histone deacetylase 4): ISO from ClinVar PMID:25741868
- Lama2 (laminin, alpha 2): ISO from ClinVar PMID:12601554; ISO from CTD PMID:18074402 | susceptibility, ISO PMID:7550355
- Lama5 (laminin, alpha 5): ISO from ClinVar PMID:25741868
- Large1 (LARGE xylosyl- and glucuronyltransferase 1): IAGP PMID:11381262; ISO from ClinVar PMID:25741868
- Lmbrd2 (LMBR1 domain containing 2): ISO from ClinVar PMID:25741868
- Lmna (lamin A): ISO from ClinVar PMID:10080180
- Mecp2 (methyl CpG binding protein 2): ISO from ClinVar PMID:25741868
- Msto1 (misato 1, mitochondrial distribution and morphology regulator): ISO from ClinVar PMID:25741868
- Myh8 (myosin, heavy polypeptide 8, skeletal muscle, perinatal): ISO PMID:3513005
- Myot (myotilin): ISO PMID:10958653
- Neb (nebulin): ISO from ClinVar PMID:25741868
- Nf1 (neurofibromin 1): ISO from ClinVar PMID:10712197
- Pmm2 (phosphomannomutase 2): ISO from ClinVar PMID:10386614
- Polg (polymerase (DNA directed), gamma): ISO from ClinVar PMID:11555352
- Pomgnt1 (protein O-linked mannose beta 1,2-N-acetylglucosaminyltransferase): ISO PMID:17030669
- Pomt1 (protein-O-mannosyltransferase 1): ISO PMID:16575835
- Pomt2 (protein-O-mannosyltransferase 2): ISO from ClinVar PMID:15894594; ISO PMID:17634419
- Prima1 (proline rich membrane anchor 1): ISO from CTD PMID:22906800
- Psmb4 (proteasome (prosome, macropain) subunit, beta type 4): ISO from ClinVar PMID:25741868
- Pten (phosphatase and tensin homolog): treatment, IDA PMID:24789910
- Pyroxd1 (pyridine nucleotide-disulphide oxidoreductase domain 1): ISO from ClinVar PMID:25741868
- Ryr1 (ryanodine receptor 1, skeletal muscle): ISO from ClinVar PMID:17033962
- Selenon (selenoprotein N): ISO from ClinVar PMID:16199547; ISO from CTD PMID:17123513
- Sgca (sarcoglycan, alpha (dystrophin-associated glycoprotein)): IMP PMID:9744877; ISO from ClinVar PMID:12566530; ISO PMID:8069911; 1 more
- Sgcb (sarcoglycan, beta (dystrophin-associated glycoprotein)): ISO PMID:9631401
- Sgcd (sarcoglycan, delta (dystrophin-associated glycoprotein)): ISO from ClinVar PMID:25741868; ISO PMID:8841194
- Smchd1 (SMC hinge domain containing 1): ISO from ClinVar
- Syne1 (spectrin repeat containing, nuclear envelope 1): ISO PMID:25091525
- Tnf (tumor necrosis factor): ISO PMID:10235436
- Trappc11 (trafficking protein particle complex 11): ISO from ClinVar PMID:23830518
- Trim32 (tripartite motif-containing 32): susceptibility, ISO PMID:11822024
- Trim63 (tripartite motif-containing 63): ISO PMID:24710205
- Trp63 (transformation related protein 63): ISO from ClinVar PMID:25741868
- Ttn (titin): ISO from ClinVar PMID:24033266
- Xk (X-linked Kx blood group antigen, Kell and VPS13A binding protein): ISO from ClinVar PMID:25741868
- Zfp592 (zinc finger protein 592): ISO from ClinVar PMID:25741868

Further genes annotated to more specific terms (196):
Aadac, Acan, Actn2, Adcy5, Akap6, Ano5, Anxa11, Ap4m1, Aqp4, Arhgap4, Asah1, Astn2, Atl1, Atm, Avpr2, Axin2, B3galnt2, B4gat1, Bet1, Bicd2, Cacna1s, Cacnb1, Ccl2, Cd4, Cdkn1a,
Celsr1, Cftr, Chchd10, Clasp1, Clcn1, Cnbp, Cntnap1, Coasy, Col12a1, Col3a1, Col4a1, Col4a2, Col7a1, Ctss, Dcn, Ddx3x, Des, Dmpk, Dnajb4, Dnajb6, Dnase1l1, Dnm2, Dnmt1, Dnmt3b, Dok7,
Dpm3, Dsc2, Dsp, Duxbl1, Dync1h1, Egf, Elac2, Eln, Emd, Eng, Ep300, Fars2, Fat1, Fbn2, Fhl1, Fkbp14, Flad1, Flna, Flnc, Foxred1, Frg1, Gan, Gdi1, Ggps1, Gipc1,
Gjb1, Gne, Gosr2, Gtpbp1, Gys1, Hars1, Hcfc1, Hif1a, Hmgcr, Hmgcs1, Hmgn2, Hnrnpa1, Hnrnpa2b1, Hnrnpdl, Hspa1b, Hspa4, Idh3g, Inpp5k, Itga7, Jag2, Kif1a, Kif1b, L1cam, Lama1, Lama4,
Ldb3, Lims2, Lrif1, Lrp12, Lum, Lztr1, Matr3, Mbnl1, Mfn2, Mir208b, Mme, Mmp9, Msh6, Mtap, Mtor, Musk, Myh6, Myh7, Ndufa9, Nefl, Nkx2-5, Nog, Nos1, Notch1, Nudt2,
Pabpn1, Palld, Parp10, Pde1c, Pfkm, Pip5k1c, Pitx2, Pla2g6, Plec, Plin4, Pmp22, Pms2, Pnkp, Poglut1, Pomgnt2, Pomk, Popdc1, Popdc3, Postn, Ppargc1a, Pura, Rbfox2, Rilpl1, Rrm2b, Rtn2,
Rxylt1, Scn11a, Scn4a, Sftpc, Sgcg, Sh3bp4, Sh3tc2, Slc25a4, Slc26a4, Slc35d1, Slc9a6, Smn1, Smpx, Snupn, Sqstm1, Srpk3, Stau1, Stx1b, Stxbp1, Sun1, Sun2, Syne2, Tcap, Tcof1, Tgfb1,
Tia1, Timp2, Tk2, Tmem43, Tnni3, Tnpo3, Tnxb, Tor1aip1, Trip4, Trp53, Trpv4, Tspan1, Tymp, Usp9x, Utrn, Vcp, Vdr, Vps13d, Vwa1, Ypel3, Zmpste24

Disease: muscular dystrophy
A myopathy is characterized by progressive skeletal muscle weakness degeneration.
Identifier: DOID:9884
Synonyms: muscular dystrophies; myodystrophica; myodystrophies; myodystrophy
Parent terms: is a myopathy
Child terms with annotated genes: congenital muscular dystrophy (53); oculopharyngodistal myopathy (3); autosomal recessive distal hereditary motor neuronopathy 7 (1); oculopharyngeal muscular dystrophy (5); distal myopathy (52); glycogen storage disease VII (2); Duchenne muscular dystrophy (16); limb-girdle muscular dystrophy (97); Emery-Dreifuss muscular dystrophy (22); facioscapulohumeral muscular dystrophy (23); myotonic disease (12); Muscular Dystrophy, Animal (4); Scapulohumeroperoneal Myopathy (1); Myopathy with Abnormal Lipid Metabolism (2); Vacuolar Neuromyopathy (2); MUSCULAR DYSTROPHY, CONGENITAL HEARING LOSS, AND OVARIAN INSUFFICIENCY SYNDROME (1); Becker muscular dystrophy (1)
